Organism: Homo sapiens
Source: Enrichr library PFOCR Pathways 2023
Set type: genes read from a pathway figure of a published paper
Resource: https://pfocr.wikipathways.org/

Genes (10):
- EGFR (epidermal growth factor receptor)
- PRKDC (protein kinase, DNA-activated, catalytic subunit)
- BCL2 (BCL2 apoptosis regulator)
- PTEN (phosphatase and tensin homolog)
- MTOR (mechanistic target of rapamycin kinase)
- CDC25A (cell division cycle 25A)
- ATM (ATM serine/threonine kinase)
- CBLB (Cbl proto-oncogene B)
- BAX (BCL2 associated X, apoptosis regulator)
- ATR (ATR checkpoint kinase)

Gene set: PMC7854028 F1
Study: PMC7854028
